Organism: Danio rerio
Source: Gene Ontology annotations
Aspect: biological process
Evidence codes: IBA biological aspect of ancestor

Genes annotated directly: involved in, IBA (8):
arhgap45b, arhgap17a, arhgap29a, arhgap45a, gmip, arhgap17b, arhgap25, arhgap29b

Further genes annotated to more specific terms (16):
- rasa3 (RAS p21 protein activator 3)
- rasa4 (RAS p21 protein activator 4)
- ripor2 (RHO family interacting cell polarization regulator 2)
- arhgap44a (Rho GTPase activating protein 44a)
- spry4 (sprouty homolog 4 (Drosophila))
- akap12b (A-kinase anchoring protein 12b)
- rasa2 (RAS p21 protein activator 2)
- ccdc125 (coiled-coil domain containing 125)
- stambpa (STAM binding protein a)
- scai (suppressor of cancer cell invasion)
- kctd13 (potassium channel tetramerization domain containing 13)
- si:ch211-247j9.1 (si:ch211-247j9.1)
- rasal1a (RAS protein activator like 1a (GAP1 like))
- radil2a (Ras association and DIL domains 2a)
- radil2b (Ras association and DIL domains 2b)
- arhgap24 (Rho GTPase activating protein 24)

GO term: negative regulation of small GTPase mediated signal transduction
Any process that stops, prevents, or reduces the frequency, rate or extent of small GTPase mediated signal transduction.
Identifier: GO:0051058
Synonyms: down regulation of small GTPase mediated signal transduction; down-regulation of small GTPase mediated signal transduction; downregulation of small GTPase mediated signal transduction; negative regulation of small GTPase-mediated signal transduction
Parent terms: is a regulation of small GTPase mediated signal transduction; is a negative regulation of intracellular signal transduction
Regulates: negatively regulates small GTPase-mediated signal transduction
Child terms with annotated genes: negative regulation of Rac protein signal transduction (3); negative regulation of Rho protein signal transduction (7); negative regulation of Ras protein signal transduction (6)
